Organism: Homo sapiens
Source: Harmonizome dataset GeneRIF Biological Term Annotations
Set type: biological term
Association: gene-biological term associations from literature-supported statements describing functions of genes
Measurement: association by literature curation

Genes (22):
- APOA1 (apolipoprotein A1)
- APOB (apolipoprotein B)
- BDNF (brain derived neurotrophic factor)
- CDKN2A (cyclin dependent kinase inhibitor 2A)
- CDKN2B (cyclin dependent kinase inhibitor 2B)
- EDN1 (endothelin 1)
- EDN2 (endothelin 2)
- EDN3 (endothelin 3)
- EGF (epidermal growth factor)
- FCER2 (Fc epsilon receptor II)
- IGF2 (insulin like growth factor 2)
- IGFBP2 (insulin like growth factor binding protein 2)
- LCT (lactase)
- MAPK14 (mitogen-activated protein kinase 14)
- MBD4 (methyl-CpG binding domain 4, DNA glycosylase)
- RAPGEF3 (Rap guanine nucleotide exchange factor 3)
- RAPGEF4 (Rap guanine nucleotide exchange factor 4)
- SERPINE1 (serpin family E member 1)
- SLC1A1 (solute carrier family 1 member 1)
- SLC6A4 (solute carrier family 6 member 4)
- TERT (telomerase reverse transcriptase)
- TTC28 (tetratricopeptide repeat domain 28)

Set: big
